kidney disease pathway
Homo sapiens, Rat Genome Database Pathway Ontology annotations

The congenital and acquired diseases affecting the kidney.

Identifier: PW:0000300
Synonyms: nephropathy pathway
Parent terms: is a urologic disease pathway
Child terms with annotated genes: diabetic nephropathy pathway (2); kidney failure pathway (2); glomerulonephritis pathway (2); Zellweger syndrome pathway (17); hyperoxaluria pathway (26); iminoglycinuria pathway (34); Hartnup disease pathway (34); inborn error of renal tubular transport pathway (49)
Evidence codes: IDA direct assay

Genes annotated directly (1):
- SPP1 (secreted phosphoprotein 1): IDA PMID:15954903

Further genes annotated to more specific terms (95):
SLC3A2 AQP2 ACACA AKR1D1 SCNN1B AMACR PGAM1 ATP1A2 AARS1 LCAT ATP1A4 ME1 DLD SLC12A3 NR3C2 AQP3 ACAT1 HSD3B7 LDHAL6A SLC2A2 ALDH2 DLAT ITGA8 ATP1B3 SLC7A6
AKR1C4 CLCNKA SLC7A5 G6PC1 CYP39A1 SLC3A1 CYP27A1 SLC12A6 SLC14A2 HAGH ME2 SCNN1D CYP7A1 SCNN1G ATP1A3 SCNN1A GPT GRHPR ATP1B2 ACYP1 SLC38A4 AKR1B1 ACSS2 SLC7A9 CH25H
GALM MDH1 SOAT2 CYP7B1 GPI BAAT PKLR TPI1 SLC22A2 SLC22A6 AGXT ENO1 ALDOA AARS2 SCP2 SLC1A1 PDHB SLC12A1 SLC27A5 ATP1B4 PGAM2 FXYD2 ACOX2 PFKM PANK1
SLC6A20 PDHA1 PC BPGM ATP1A1 LIPA LDHD HSD17B4 AQP1 ACOT12 ITGB1 SLC7A8 SLC7A7 CYP8B1 CYP46A1 HK2 GAPDH GLO1 ATP1B1 PCK1
